# lamina propria of dorsal pelvic urethra of male

Organism: Mus musculus
Source: Alliance of Genome Resources curated wild-type expression
Aspect: anatomical structure

The lamina propria of dorsal pelvic urethra of male (syn: peri-epithelial mesenchymal layer of dorsal pelvic urethra of male, sub-epithelial mesenchymal layer of dorsal pelvic urethra of male) (TS:25-TS:28) is the thin mesenchymal/fibroblastic/stromal cell layer of the pelvic urethra located immediately adjacent to the epithelium, between the epithelium and the muscularis mucosa. Contains connective tissue, marked by pro-collagen. Marked by Snai1, Bmp2 and Foxf1a mRNA at E17. Foxf1a is a marker present in both lamina propria and submucosa of pelvic urethra at E17.

Genes expressed here (40):
- Dnmt1 (DNA methyltransferase 1): (TS26, RNA in situ); (TS28, RNA in situ)
- Axin2 (axin 2): (TS25, RNA in situ)
- Cd44 (CD44 antigen): (TS25, RNA in situ)
- Wnt2 (WNT family member 2): (TS28, RNA in situ) PMID:21936019; (TS25, RNA in situ) PMID:21936019
- Itga4 (integrin alpha 4): (TS25, RNA in situ)
- Dnmt3b (DNA methyltransferase 3B): (TS28, RNA in situ); (TS26, RNA in situ)
- Twist1 (twist basic helix-loop-helix transcription factor 1): (TS25, RNA in situ)
- Pelo (pelota mRNA surveillance and ribosome rescue factor): (TS25, RNA in situ) PMID:21905163; (TS25, RNA in situ)
- Snai1 (snail family zinc finger 1): (TS25, RNA in situ); (TS25, RNA in situ) PMID:21905163
- Wt1 (WT1 transcription factor): (TS25, RNA in situ) PMID:21905163; (TS25, RNA in situ)
- Rspo4 (R-spondin 4): (TS25, RNA in situ)
- Ilf3 (interleukin enhancer binding factor 3): (TS25, RNA in situ); (TS25, RNA in situ) PMID:21905163
- Wif1 (Wnt inhibitory factor 1): (TS28, RNA in situ); (TS25, RNA in situ); 1 more
- Fzd7 (frizzled class receptor 7): (TS25, RNA in situ)
- Foxf1 (forkhead box F1): (TS25, RNA in situ) PMID:21905163; (TS25, RNA in situ)
- Ror1 (receptor tyrosine kinase-like orphan receptor 1): (TS25, RNA in situ) PMID:21905163
- Etv1 (ets variant 1): (TS25, RNA in situ); (TS25, RNA in situ) PMID:21905163
- Wnt5b (WNT family member 5B): (TS25, RNA in situ); (TS28, RNA in situ)
- Wnt5a (WNT family member 5A): (TS25, RNA in situ); (TS28, RNA in situ)
- Elf3 (E74-like factor 3): (TS25, RNA in situ) PMID:21905163; (TS25, RNA in situ)
- Dnmt3a (DNA methyltransferase 3A): (TS26, RNA in situ); (TS28, RNA in situ); 3 more
- Srd5a2 (steroid 5 alpha-reductase 2): (TS25, RNA in situ); (TS25, RNA in situ) PMID:21905163
- Jag1 (jagged 1): (TS25, RNA in situ) PMID:21905163; (TS25, RNA in situ)
- Wnt16 (WNT family member 16): (TS25, RNA in situ); (TS28, RNA in situ)
- Adgre1 (adhesion G protein-coupled receptor E1): (TS25, RNA in situ) PMID:21905163; (TS25, RNA in situ)
- Twist2 (twist basic helix-loop-helix transcription factor 2): (TS25, RNA in situ) PMID:21905163; (TS25, RNA in situ)
- Rnf187 (ring finger protein 187): (TS25, RNA in situ); (TS25, RNA in situ) PMID:21905163
- Wnt4 (WNT family member 4): (TS28, RNA in situ)
- Zeb2 (zinc finger E-box binding homeobox 2): (TS25, RNA in situ); (TS25, RNA in situ) PMID:21905163
- Snai2 (snail family zinc finger 2): (TS25, RNA in situ); (TS25, RNA in situ) PMID:21905163
- Wnt3a (WNT family member 3A): (TS25, RNA in situ)
- Ddr2 (discoidin domain receptor family, member 2): (TS25, RNA in situ); (TS25, RNA in situ) PMID:21905163
- Lef1 (lymphoid enhancer binding factor 1): (TS28, RNA in situ); (TS25, RNA in situ) PMID:21905163; 1 more
- Bmp2 (bone morphogenetic protein 2): (TS25, RNA in situ); (TS25, RNA in situ) PMID:21905163
- Gata2 (GATA binding protein 2): (TS25, RNA in situ) PMID:21905163; (TS25, RNA in situ)
- Kdm1a (lysine (K)-specific demethylase 1A): (TS27, RNA in situ); (TS25, RNA in situ); 2 more
- Wnt6 (WNT family member 6): (TS28, RNA in situ)
- Frzb (frizzled-related protein): (TS25, RNA in situ) PMID:21905163; (TS25, RNA in situ)
- Pdgfrb (platelet derived growth factor receptor, beta polypeptide): (TS25, RNA in situ) PMID:21905163; (TS25, RNA in situ)
- Wnt9a (WNT family member 9A): (TS25, RNA in situ); (TS25, RNA in situ) PMID:21936019; 2 more

Identifier: EMAPA:32311
Parent terms: part of mesenchymal layer of dorsal pelvic urethra of male; part of lamina propria of pelvic urethra of male
